Organism: Mus musculus
Source: Alliance of Genome Resources disease annotations
Further genes annotated only to more specific terms: 1166
Evidence codes: IEA electronic annotation

Associated genes (12):
- Apc (APC, WNT signaling pathway regulator): implicated via orthology, IEA based on Apc (Dme), Apc2 (Dme)
- Apc2 (APC regulator of WNT signaling pathway 2): implicated via orthology, IEA based on Apc (Dme), Apc2 (Dme)
- Ces1a (carboxylesterase 1A): implicated via orthology, IEA based on CES1 (Hsa)
- Ces1b (carboxylesterase 1B): implicated via orthology, IEA based on CES1 (Hsa)
- Ces1c (carboxylesterase 1C): implicated via orthology, IEA based on CES1 (Hsa)
- Ces1d (carboxylesterase 1D): implicated via orthology, IEA based on CES1 (Hsa)
- Ces1e (carboxylesterase 1E): implicated via orthology, IEA based on CES1 (Hsa)
- Ces1f (carboxylesterase 1F): implicated via orthology, IEA based on CES1 (Hsa)
- Ces1g (carboxylesterase 1G): implicated via orthology, IEA based on CES1 (Hsa)
- Ces1h (carboxylesterase 1H): implicated via orthology, IEA based on CES1 (Hsa)
- Hltf (helicase-like transcription factor): implicated via orthology, IEA based on RAD5 (Sce)
- Smad4 (SMAD family member 4): implicated via orthology, IEA based on SMAD4 (Hsa)

Disease: gastrointestinal system cancer
An organ system cancer located in gastrointestinal tract that is manifested in organs of the gastrointestinal system.
Identifier: DOID:3119
Synonyms: cancer of digestive system; cancer of gastrointestinal tract; cancer of the digestive system; cancer of the gastrointestinal tract; digestive system cancer; digestive system cancers
Parent terms: is a organ system cancer; is a Gastrointestinal Neoplasms
Child terms with annotated genes: gastrointestinal carcinoma (2); pharynx cancer (77); hepatobiliary system cancer (670); gastroesophageal cancer (1); intestinal cancer (546); stomach cancer (275); esophageal cancer (171); oral cavity cancer (141); gastrointestinal lymphoma (1); gastrointestinal stromal tumor (16)
